DLX5 (distal-less homeobox 5)
Homo sapiens, ChEA3 tissue library, retina

Content: genes co-expressed with the factor in samples of this tissue

Co-expressed genes (300):
SIM2, IQCJ-SCHIP1, RP11-101E5.7, KCNK2, IBSP, ADAMTSL1, FOXD4L3, FAM20C, RPS6KA2, GLIS1, HTR1D, BANK1, ARTN, RGS4, CAV1, THBS1, KRTAP2-2, MSMP, MYO18A, SYNC, CMKLR2, LMO7, RP11-550F7.1, RP11-761N21.2, MMP2,
SNX18P26, FN1, CHRDL1, LMNA, PRR16, SPOCK1, PSMD4P1, CCDC190, RP11-241F15.7, FOXS1, CKS1BP3, P2RX6P, PLAC1, DAMA-236L13.20, LXN, NGF, RP11-544O24.2, MEGF6, DYSF, AC096582.9, ATP10D, HSPB1P1, FOXE1, MYOF, AC234582.2,
CSPG4P13, MEMO1P1, ERCC6, RARG, LPCAT2, RP11-261C10.7, GAS6, RP11-77K12.1, RP11-1281K21.1, DOK1, HTATSF1P2, DENND10P1, H4C12, ALG1L6P, AXL, CBR3, MTX1LP, TAGLN2P1, GCNT1, RP11-989E6.13, RP11-622C24.1, MLPH, KCNIP3, RP11-101E3.5, SLC9A7P1,
DADB-127H9.10, GJD3, SIX1, AC003006.7, CALHM2, TLX2, ALCAM, TPM1, CGB8, PCDHGA11, HEXIM1, FHOD1, CAVIN1, FAM167A, KRTAP2-4, RP11-5P18.10, TGFB1I1, GOLGA8G, RHOJ, RP11-146D12.5, FOXC2, PDLIM7, CTD-2583A14.9, AKR1B10, KLF2,
ETHE1, PPIAP19, CCBE1, EHD2, DSG4, ISCA1P1, KRT79, KCTD4, DCBLD1, DAB2, RASA4DP, LAMC1, SH3RF1, RP11-736I10.2, CTB-60B18.15, TRIOBP, STC2, ITGB1, TRAM2, ABC13-48559800H2.1, SHC3, SLC20A1, ARL14, CSF1, GIP,
NRP1, PCDHGA7, PDCD1LG2, VCAN, LOC440461, ADAMTS12, CSPG4, TMEM171, TRIM6-TRIM34, CBLN3, GALNT16, FXYD6P2, SERPINB12, NKX3-2, FAM114A1, TNFRSF11A, PYROXD2, P2RX6, CYP2F2P, BAG3, SYNJ2, WNT5B, AHRR, RIN1, SNRPEP4,
RP11-241F15.1, TPM2, MSRB3, SRSF9P1, MTMR11, CREB3L1, MYLK2, FTH1P15, RP11-740N7.4, SSC5D, RP11-259G18.3, RP11-756A22.7, RUNX2, PCED1B, ADAM21, NAV1, CCDC80, IFNA8, PRSS23, MICOS10P3, ARHGAP22, CCR7, SHOX2, PMS2P10, TNFRSF10D,
G6PD, AC009237.5, PAPSS2, CHST3, KCNN4, VEGFC, TLR4, FKBP9, GDF6, KLHL5, ATP10A, TMEM256-PLSCR3, TAGLN2, NOS2P2, CATSPERQ, LRP12, GPR39, PML, CCDC9B, PRPS1, PVRIG2P, ITGA5, TCAF2P1, CDC42EP3, ITGA3,
COL13A1, AC009065.1, TLN1, SFRP1, PLAT, HSF2BP, AFAP1, C22orf15, ADRA1B, ASAP2, RP5-905H7.10, S100A16, GAS2L1, TAX1BP3, ERLIN1, RP11-100G15.7, EMP3, EEF1DP2, POGLUT3, FLOT1, RP11-350J20.9, TNS2, RP11-281P11.1, AL928654.7, ACTN4,
FBN1, RP11-443P15.2, TRIM8, ANTXR2, CTD-2518G19.1, MAMSTR, ARHGAP18, UCN2, RPL23AP6, FHL2, AC008155.2, CTXN1, IFNA1, ADAMTS15, UGDH, CCDC85B, TAGLN, RP11-119F19.4, RP11-752P2.2, TRIM16, MAP3K14, CDH12P1, CDH12P3, RP11-974F13, CDH12P4,
SDC3, CITED2, TEKT4, TMOD3, BCRP6, RP11-420L9.2, DSTN, CCN1, TOR4A, XKRX, FOXD1, HPCAL1, NBPF7P, TMEM255B, JSRP1, OLFML2A, MRC2, ANXA2, SLC26A4, PRR5L, RSU1, SEC24D, UBA7, VCL, CREB3L2,
TBC1D3K, RAB43P1, DOP1B, C11orf68, IFNWP19, NR2F1, INHBA, IGFBP7, TM4SF1, HEG1, ZNF603P, RTL3, ALG1L5P, RP11-295K3.1, FBXW11P1, CIMAP1C, SYCE2, KRT81, CH507-396I9.7, ITGB5, NCF2, VEPH1, YBX1P2, LOXL2, RPL29P30
